GO term: negative regulation of adenylate cyclase-activating adrenergic receptor signaling pathway
Species: Mus musculus
Database: Gene Ontology annotations
Description: Any process that stops, prevents, or reduces the frequency, rate or extent of an adenylate cyclase-activating adrenergic receptor protein signaling pathway activity. An adrenergic receptor signaling pathway is the series of molecular signals generated as a consequence of an adrenergic receptor binding to one of its physiological ligands.
Identifier: GO:0071878
Synonyms: negative regulation of adrenergic receptor signaling pathway; negative regulation of adrenergic receptor signalling pathway
Parent terms: is a negative regulation of adenylate cyclase-activating G protein-coupled receptor signaling pathway
Regulates: negatively regulates adenylate cyclase-activating adrenergic receptor signaling pathway
Aspect: biological process
Evidence codes: IBA biological aspect of ancestor; IDA direct assay; IEA electronic annotation; IMP mutant phenotype; ISO sequence orthology

Genes annotated directly (5):
- Arrdc3 (arrestin domain containing 3): acts upstream of or within, IMP PMID:21982743
- Atp2b4 (ATPase, Ca++ transporting, plasma membrane 4): involved in, IEA; ISO
- Crtc3 (CREB regulated transcription coactivator 3): acts upstream of or within, IDA PMID:21164481 | involved in, IBA
- Gnai2 (G protein subunit alpha i2): involved in, ISO; IEA
- Pde4b (phosphodiesterase 4B, cAMP specific): involved in, IMP (part of regulation of cardiac muscle cell contraction; occurs in regular ventricular cardiac myocyte) PMID:21670503
